Gene list: neuroepithelial cell
Species: Danio rerio
Database: FishEnrichr library Phenotype GeneRIF Predicted zscore
Set type: genes predicted for the term from their co-expression with genes already linked to it

Genes (84):
- pou5f3 (POU domain, class 5, transcription factor 3)
- fgfrl1b (fibroblast growth factor receptor like 1b)
- pdgfrb (platelet-derived growth factor receptor, beta polypeptide)
- sfrp1a (secreted frizzled-related protein 1a)
- nog2 (noggin 2)
- vclb (vinculin b)
- adgrg6 (adhesion G protein-coupled receptor G6)
- ldb2a (LIM domain binding 2a)
- meis1b (Meis homeobox 1 b)
- ephb4a (eph receptor B4a)
- col1a1b (collagen, type I, alpha 1b)
- col4a5 (collagen type IV alpha 5 chain)
- hes1 (hes family bHLH transcription factor 1)
- abrab (actin binding Rho activating protein b)
- col4a6 (collagen, type IV, alpha 6)
- sfrp2 (secreted frizzled-related protein 2)
- pdgfra (platelet-derived growth factor receptor, alpha polypeptide)
- mmp11a (matrix metallopeptidase 11a)
- yap1 (Yes1 associated transcriptional regulator)
- fras1 (Fraser extracellular matrix complex subunit 1)
- itgav (integrin subunit alpha V)
- twist3 (twist3)
- nr2e1 (nuclear receptor subfamily 2, group E, member 1)
- adgra2 (adhesion G protein-coupled receptor A2)
- ephb4b (eph receptor B4b)
- fbn3 (fibrillin 3)
- etv4 (ETS variant transcription factor 4)
- angptl2b (angiopoietin like 2b)
- notch3 (notch receptor 3)
- pcdh18b (protocadherin 18b)
- smo (smoothened, frizzled class receptor)
- cxcr4a (C-X-C motif chemokine receptor 4a)
- boc (BOC cell adhesion associated, oncogene regulated)
- fzd7a (frizzled class receptor 7a)
- and1 (actinodin1)
- and2 (actinodin2)
- igf2bp1 (insulin like growth factor 2 mRNA binding protein 1)
- prdm5 (PR domain containing 5)
- vap (vascular associated protein)
- stm (starmaker)
- fgfr2 (fibroblast growth factor receptor 2)
- col18a1a (collagen type XVIII alpha 1 chain a)
- wnt5b (wingless-type MMTV integration site family, member 5b)
- kremen1 (kringle containing transmembrane protein 1)
- amotl2a (angiomotin like 2a)
- ntn2 (netrin 2)
- brd2a (bromodomain containing 2a)
- hey1 (hes related family bHLH transcription factor with YRPW motif 1)
- sox5 (SRY-box transcription factor 5)
- gli2a (GLI family zinc finger 2a)
- fbln1 (fibulin 1)
- itgb1a (integrin subunit beta 1a)
- sox9a (SRY-box transcription factor 9a)
- asb11 (ankyrin repeat and SOCS box containing 11)
- hmcn2 (hemicentin 2)
- col1a1a (collagen, type I, alpha 1a)
- tcf3a (transcription factor 3a)
- nr2f1a (nuclear receptor subfamily 2, group F, member 1a)
- fgfr1a (fibroblast growth factor receptor 1a)
- gpc4 (glypican 4)
- cdon (cell adhesion associated, oncogene regulated)
- hapln1a (hyaluronan and proteoglycan link protein 1a)
- tfap2a (transcription factor AP-2 alpha)
- fzd2 (frizzled class receptor 2)
- sox11a (SRY-box transcription factor 11a)
- lama5 (laminin subunit alpha 5)
- gli1 (GLI family zinc finger 1)
- nipblb (NIPBL cohesin loading factor b)
- ptch1 (patched 1)
- frem1b (Fras1 related extracellular matrix 1b)
- gli2b (GLI family zinc finger 2b)
- fzd7b (frizzled class receptor 7b)
- dkc1 (dyskerin pseudouridine synthase 1)
- tfap2c (transcription factor AP-2 gamma (activating enhancer binding protein 2 gamma))
- lamb1a (laminin subunit beta 1a)
- col12a1b (collagen, type XII, alpha 1b)
- thbs4b (thrombospondin 4b)
- ptch2 (patched 2)
- lfng (LFNG O-fucosylpeptide 3-beta-N-acetylglucosaminyltransferase)
- ccnd1 (cyclin D1)
- disp1 (dispatched RND transporter family member 1)
- id1 (inhibitor of DNA binding 1, HLH protein)
- jag1b (jagged canonical Notch ligand 1b)
- snai1b (snail family zinc finger 1b)
